PMC5312331-oncotarget-07-59556-s005.xlsx-CR-Tumor Vs Normal down-Downregulated mRNAs In Samples From CR
Homo sapiens, Enrichr library Rummagene signatures

Study: PMC5312331
Set type: gene sets mined from supplementary tables of open-access papers
Resource: https://rummagene.com/

Labelled down (150):
- ACE (angiotensin I converting enzyme)
- ADRB1 (adrenoceptor beta 1)
- AGER (advanced glycosylation end-product specific receptor)
- AHNAK (AHNAK nucleoprotein)
- AKAP12 (A-kinase anchoring protein 12)
- ALDH2 (aldehyde dehydrogenase 2 family member)
- ANO1 (anoctamin 1)
- ANXA2 (annexin A2)
- ANXA2P2 (annexin A2 pseudogene 2)
- ANXA3 (annexin A3)
- ANXA8 (annexin A8)
- ANXA8L1 (annexin A8 like 1)
- ARC (activity regulated cytoskeleton associated protein)
- AREG (amphiregulin)
- BMP6 (bone morphogenetic protein 6)
- BTG2 (BTG anti-proliferation factor 2)
- CALCRL (calcitonin receptor like receptor)
- CAV2 (caveolin 2)
- CAVIN1 (caveolae associated protein 1)
- CCDC85A (coiled-coil domain containing 85A)
- CCL21 (C-C motif chemokine ligand 21)
- CD69 (CD69 molecule)
- CDH23 (cadherin related 23)
- CLDN18 (claudin 18)
- CLEC4E (C-type lectin domain family 4 member E)
- CPNE2 (copine 2)
- CREM (cAMP responsive element modulator)
- CRIP1 (cysteine rich protein 1)
- CSDE1 (cold shock domain containing E1)
- CST6 (cystatin E/M)
- CYP26B1 (cytochrome P450 family 26 subfamily B member 1)
- DEFA5 (defensin alpha 5)
- DEPP1 (DEPP autophagy regulator 1)
- DIPK1B (divergent protein kinase domain 1B)
- DPEP2 (dipeptidase 2)
- DUSP6 (dual specificity phosphatase 6)
- EDNRB (endothelin receptor type B)
- EFEMP1 (EGF-like fibulin extracellular matrix protein 1)
- EFNB2 (ephrin B2)
- EGR1 (early growth response 1)
- EIF4G2 (eukaryotic translation initiation factor 4 gamma 2)
- EMCN (endomucin)
- EMP2 (epithelial membrane protein 2)
- FABP4 (fatty acid binding protein 4)
- FAM167A (family with sequence similarity 167 member A)
- FAM89A (family with sequence similarity 89 member A)
- FFAR2 (free fatty acid receptor 2)
- FLT4 (fms related receptor tyrosine kinase 4)
- FN1 (fibronectin 1)
- FOXF1 (forkhead box F1)
- FPR1 (formyl peptide receptor 1)
- FSTL1 (follistatin like 1)
- FUT1 (fucosyltransferase 1 (H blood group))
- FZD10 (frizzled class receptor 10)
- GADD45B (growth arrest and DNA damage inducible beta)
- GJA4 (gap junction protein alpha 4)
- GPC3 (glypican 3)
- GPM6A (glycoprotein M6A)
- H3-3A (H3.3 histone A)
- H3-5 (H3.5 histone)
- HCAR2 (hydroxycarboxylic acid receptor 2)
- HCAR3 (hydroxycarboxylic acid receptor 3)
- HEYL (hes related family bHLH transcription factor with YRPW motif like)
- HRCT1 (histidine rich carboxyl terminus 1)
- ID2 (inhibitor of DNA binding 2)
- ID4 (inhibitor of DNA binding 4)
- IER2 (immediate early response 2)
- IFNGR1 (interferon gamma receptor 1)
- IGFBP3 (insulin like growth factor binding protein 3)
- IL17D (interleukin 17D)
- IL1B (interleukin 1 beta)
- IL6 (interleukin 6)
- JUNB (JunB proto-oncogene, AP-1 transcription factor subunit)
- KLF9 (KLF transcription factor 9)
- LILRA5 (leukocyte immunoglobulin like receptor A5)
- LTB4R2 (leukotriene B4 receptor 2)
- MASP1 (MBL associated serine protease 1)
- MATN2 (matrilin 2)
- MATN3 (matrilin 3)
- MDGA1 (MAM domain containing glycosylphosphatidylinositol anchor 1)
- METRNL (meteorin like, glial cell differentiation regulator)
- MSX1 (msh homeobox 1)
- MT1X (metallothionein 1X)
- MT2A (metallothionein 2A)
- MTURN (maturin, neural progenitor differentiation regulator homolog)
- MVB12B (multivesicular body subunit 12B)
- MYOC (myocilin)
- NAP1L5 (nucleosome assembly protein 1 like 5)
- NCKAP5 (NCK associated protein 5)
- NPTN (neuroplastin)
- OASL (2'-5'-oligoadenylate synthetase like)
- OMD (osteomodulin)
- OSBPL9 (oxysterol binding protein like 9)
- OTULINL (OTU deubiquitinase with linear linkage specificity like)
- PCSK9 (proprotein convertase subtilisin/kexin type 9)
- PDLIM2 (PDZ and LIM domain 2)
- PECAM1 (platelet and endothelial cell adhesion molecule 1)
- PF4 (platelet factor 4)
- PF4V1 (platelet factor 4 variant 1)
- PMP22 (peripheral myelin protein 22)
- PNP (purine nucleoside phosphorylase)
- PRELP (proline and arginine rich end leucine rich repeat protein)
- QKI (QKI, KH domain containing RNA binding)
- RAMP3 (receptor activity modifying protein 3)
- RASD1 (ras related dexamethasone induced 1)
- RCAN1 (regulator of calcineurin 1)
- RGS16 (regulator of G protein signaling 16)
- RGS2 (regulator of G protein signaling 2)
- RGS9 (regulator of G protein signaling 9)
- RHOB (ras homolog family member B)
- RTKN2 (rhotekin 2)
- RTN4 (reticulon 4)
- S100A3 (S100 calcium binding protein A3)
- S100A4 (S100 calcium binding protein A4)
- S100A8 (S100 calcium binding protein A8)
- S1PR1 (sphingosine-1-phosphate receptor 1)
- SCARA3 (scavenger receptor class A member 3)
- SERINC1 (serine incorporator 1)
- SERPINA1 (serpin family A member 1)
- SERPINA3 (serpin family A member 3)
- SFTPA1 (surfactant protein A1)
- SFTPA2 (surfactant protein A2)
- SKA1 (spindle and kinetochore associated complex subunit 1)
- SLC19A2 (solute carrier family 19 member 2)
- SLC29A3 (solute carrier family 29 member 3)
- SLC38A2 (solute carrier family 38 member 2)
- SOCS3 (suppressor of cytokine signaling 3)
- SOSTDC1 (sclerostin domain containing 1)
- SOX17 (SRY-box transcription factor 17)
- SPOCK2 (SPARC (osteonectin), cwcv and kazal like domains proteoglycan 2)
- SPRYD7 (SPRY domain containing 7)
- SRPX (sushi repeat containing protein X-linked)
- SRSF5 (serine and arginine rich splicing factor 5)
- STX3 (syntaxin 3)
- SYN2 (synapsin II)
- SYN3 (synapsin III)
- TAMALIN (trafficking regulator and scaffold protein tamalin)
- TBX2 (T-box transcription factor 2)
- THBD (thrombomodulin)
- TM4SF1 (transmembrane 4 L six family member 1)
- TMEM178A (transmembrane protein 178A)
- TMEM204 (transmembrane protein 204)
- TNNC1 (troponin C1, slow skeletal and cardiac type)
- TPSAB1 (tryptase alpha/beta 1)
- TPSB2 (tryptase beta 2)
- TSHZ3 (teashirt zinc finger homeobox 3)
- TUBA1A (tubulin alpha 1a)
- UBASH3B (ubiquitin associated and SH3 domain containing B)
- WARS1 (tryptophanyl-tRNA synthetase 1)
- ZNF365 (zinc finger protein 365)
